Organism: Homo sapiens
Source: miEAA, miRPathDB GO Cellular component mature

microRNAs (2):
hsa-miR-6508-5p hsa-miR-8067

microRNA set: glycogen granule
